Organism: Mus musculus
Source: TFLink, small-scale evidence

Targets (6):
- Ets1 (Ets proto-oncogene 1, transcription factor): inferred by curator [TRRUST]; PMID 23284303, 29087512
- Id3 (inhibitor of DNA binding 3): chromatin immunoprecipitation assay, inferred by curator [GTRD, TRRUST]; PMID 29087512, 19458195, 27924024
- Myf5 (myogenic factor 5): inferred by curator [TRRUST]; PMID 18066051, 29087512
- Myod1 (myogenic differentiation 1): inferred by curator [TRRUST]; PMID 29087512, 17548510, 18854138
- Nfix (nuclear factor I/X): inferred by curator [TRRUST]; PMID 29087512, 20178747
- Pax3 (paired box 3): inferred by curator [TRRUST]; PMID 29087512, 18513381

Transcription factor: Pax7 (paired box 7)
